# U2 snRNA binding

Organism: Aspergillus nidulans FGSC A4
Source: Gene Ontology annotations
Aspect: molecular function
Evidence codes: IBA biological aspect of ancestor; IEA electronic annotation

Binding to a U2 small nuclear RNA (U2 snRNA).

Genes annotated directly (3):
- lea1 (U2 snRNP complex subunit LEA1): enables, IBA; IEA
- rse1: enables, IBA
- ANIA_10963 (Sm-like protein LSM2): enables, IBA

Genes annotated directly: enables, IEA (4):
ANIA_08001, LSM4, ANIA_00767, LSM3

Identifier: GO:0030620
Parent terms: is a snRNA binding
